Organism: Homo sapiens
Source: Enrichr library PanglaoDB Augmented 2021
Set type: marker genes of a cell type
Resource: https://panglaodb.se/

Genes (218):
AGER, AGR2, AGR3, ALOX15, ANLN, ANPEP, AP1M2, APOA1, AQP3, ATP2C2, B3GNT3, BAIAP2L1, BICDL2, BMI1, BOK, BRCA1, C19orf33, C1orf116, C1orf210, C6orf132, C9orf152, CBLC, CCL20, CD2, CD24,
CDH1, CDH3, CDKL1, CDKN2A, CEACAM1, CEACAM5, CEACAM6, CEACAM7, CHMP4C, CKAP2, CKAP2L, CLDN1, CLDN4, CLDN7, COL17A1, CRB3, CRYBA1, CTSE, CXCL10, CXCL17, CXCL8, DEFB1, DGAT2, DKK3, DLX5,
DUOX2, DUOXA2, ECT2, EHF, ELF3, EMILIN2, EPCAM, EPN3, ESRP1, ESRP2, EVPL, EXO1, F5, FAM3D, FERMT1, FGFBP1, FMO5, FOXA1, FUT3, FXYD3, FZD6, GABRP, GATA2, GGT1, GGT6,
GJB3, GJB4, GPA33, GPX2, GRB7, GRHL2, GUCA2A, HBEGF, HIRIP3, HMMR, ICAM1, IFI16, IL1R1, IL22RA1, INCENP, IRF6, ITGA1, ITGA2, ITGA4, ITGA5, ITGAL, ITGB4, ITGB6, ITPR2, IVL,
KIF15, KIF20B, KIF23, KLF5, KLK1, KLK10, KLK3, KNL1, KRT1, KRT13, KRT14, KRT15, KRT16, KRT19, KRT2, KRT3, KRT5, KRT6A, KRT6B, KRT7, KRT72, KRT8, LAD1, LAMB3, LAMC2,
LCN2, LGALS4, LIPH, LTF, LY6D, LYPD8, MAL2, MECOM, MISP, MPZL2, MST1R, MSX1, MUC1, MUC13, MUC16, MUC5AC, MYO5B, NECTIN4, NKD1, NRP2, OCLN, OVOL1, OVOL2, P2RX7, PAQR5,
PGR, PHGR1, PIGR, PKP3, PLA2G4A, PLEKHG6, PLEKHS1, POF1B, PRC1, PRG4, PROM1, PRR15L, PRSS22, PRSS8, PSCA, RAB25, RAI14, RBBP8NL, RIPK4, RNF128, S100A14, SACK1B, SACK1E, SCEL, SCGB1A1,
SCNN1A, SCNN1B, SCNN1D, SCNN1G, SDR16C5, SEC23B, SELENBP1, SERPINB5, SFN, SFRP5, SI, SLC25A48, SLC44A4, SLC46A2, SLC6A14, SLPI, SPINT1, SPRR1B, SPTSSB, ST14, ST6GAL1, STAP2, SYCN, SYT8, TACSTD2,
THRSP, TM4SF20, TMC4, TMEM125, TMEM184A, TMPRSS2, TMPRSS4, TNS4, TP63, TRIM29, TRIM31, TSPAN1, TSPAN8, TSTD1, TTR, UGT1A6, VSIG2, ZFP42

Gene list: Epithelial Cells
